Gene list: WP_COVID_19_STRUCTURAL_COVERAGE_MAP
Species: Homo sapiens
Database: MSigDB 2026.2.Hs, WikiPathways
Description: COVID 19 structural coverage map
Exact source: WP5145

Members (26):
ACE2, APOA1, AQR, CMTR1, GDAP2, IGHMBP2, ISG15, MACROD1, MACROD2, MACROH2A1, MACROH2A2, MRM2, NLRP12, NRP1, PAIP1, PALS1, PARP14, PARP9, SLC6A19, TAB1, TOMM70, UBA52, UBB, UBC, UPF1,
UPF2
